# I(KACh) inward rectifier potassium channel complex

Organism: Homo sapiens
Source: Enrichr library Jensen COMPARTMENTS
Set type: proteins located in a subcellular compartment
Resource: http://compartments.jensenlab.org/

Genes (11):
- GCK (glucokinase)
- KCNJ3 (potassium inwardly rectifying channel subfamily J member 3)
- KCNJ5 (potassium inwardly rectifying channel subfamily J member 5)
- HNF4A (hepatocyte nuclear factor 4 alpha)
- GRK2 (G protein-coupled receptor kinase 2)
- HTR1A (5-hydroxytryptamine receptor 1A)
- GNA11 (G protein subunit alpha 11)
- SUCLG2 (succinate-CoA ligase GDP-forming subunit beta)
- GNA15 (G protein subunit alpha 15)
- GTPBP4 (GTP binding protein 4)
- HNF1A (HNF1 homeobox A)
